RETREG2 (Homo sapiens): relations recorded in curated interaction databases

RETREG2 interacts with ABCD3 (IntAct/BioGRID) [PMID 26496610]; ARL6IP1 (BioGRID) [PMID 35271311]; ATP5F1A (IntAct/BioGRID) [PMID 26496610]; ATP5PB (IntAct/BioGRID) [PMID 26496610]; ATP5PD (IntAct/BioGRID) [PMID 26496610]; ATP5PF (IntAct/BioGRID) [PMID 26496610]; ATP5PO (IntAct/BioGRID) [PMID 26496610]; CEP126 (IntAct/BioGRID/HPRD) [PMID 16169070]; CFTR (IntAct) [PMID 36012204]; CHD1L (IntAct/BioGRID) [PMID 26496610]; CHD3 (IntAct/BioGRID/HPRD) [PMID 16169070]; CLTA (BioGRID) [PMID 35271311]; EIF5A (IntAct/BioGRID) [PMID 26496610]; GABARAP (IntAct/DIP) [PMID 26040720]; GABARAPL1 (IntAct/DIP) [PMID 26040720]; GOLGA3 (IntAct/BioGRID) [PMID 26496610]; GPR17 (BioGRID) [PMID 33961781]; GPR52 (IntAct/BioGRID) [PMID 28514442, 33961781]; GRPR (IntAct/BioGRID) [PMID 28514442, 33961781]; HCST (BioGRID) [PMID 33961781]; HPSE (IntAct/BioGRID) [PMID 26496610]; HTR2C (IntAct/BioGRID) [PMID 28514442, 33961781]; MAP1LC3A (IntAct/DIP) [PMID 26040720]; MAP1LC3B (IntAct/DIP/BioGRID) [PMID 21900206, 26040720]; MRPL33 (IntAct/BioGRID) [PMID 26496610].
RETREG2 interacts with PRDX2 (IntAct/BioGRID) [PMID 26496610]; PVR (IntAct/BioGRID) [PMID 28514442, 33961781]; REEP5 (BioGRID) [PMID 34079125]; SLC25A19 (IntAct/BioGRID) [PMID 26496610]; SLC27A2 (IntAct/BioGRID) [PMID 26496610]; STS (IntAct/BioGRID) [PMID 28514442, 33961781]; TRIM25 (BioGRID) [PMID 29117863]; TRIM67 (BioGRID) [PMID 36215168]; TSPAN15 (BioGRID) [PMID 33961781]; TSPAN31 (BioGRID) [PMID 33961781]; WEE2-AS1 (BioGRID) [PMID 36168628]; YIPF3 (IntAct/BioGRID) [PMID 28514442, 33961781]; ZDHHC11 (IntAct/BioGRID) [PMID 28514442, 33961781]; ZRANB1 (BioGRID) [PMID 35944360].